# LRP8

Organism: Homo sapiens
Source: miEAA, NPInter mature

microRNAs (2):
hsa-miR-30b-3p hsa-miR-374a-3p
